Organism: Homo sapiens
Source: ChEA3 tissue library, innate immunity
Content: genes co-expressed with the factor in samples of this tissue

Co-expressed genes (300):
RP11-627K11.3, BNIP3P10, CENPVL1, RP11-141O19.1, C11orf16, TAS2R40, RPL12P11, TAS2R31, CTD-2272D18.2, CHAT, AC018442.1, RP5-827A12.2, MS4A8, AC125238.3, ZNF652P1, OR1N2, LL22NC03-84E4.13, AF121897.4, AC007327.6, RARRES2P10, RP11-613H2.1, RP11-169K19.1, KRT18P40, AC006499.3, GTF2IP23,
YWHAEP3, OR11J5P, COX5BP8, RP11-98H4.4, RP11-810H18.1, RP11-928F19.3, STX8P1, RP11-294C11.10, HSPE1P11, UBE2V2P2, RP11-120I21.3, RP11-556O9.4, RP11-90P5.1, RP11-32P22.1, CARD18, RP11-813P10.1, RANP8, ERVV-2, TRBV8-2, KCNJ18, RPS21P1, DNAJC19P4, RP11-471L13.3, RP1-228P16.7, ART2P,
ERICH5, CTC-329H14.1, PPP1R12BP1, RP11-57C19.6, CT476828.11, CT476828.22, XXBAC-B562F10.11, LAMTOR5P1, RP11-819M15.1, PPY, CTD-2345M20.2, TRGJP1, SRP68P2, PTTG2, BTF3P13, PDZK1P1, RPL13P4, RP11-324J13.3, KRT8P44, NHLRC1, GS1-257G1.1, CYCSP42, XCR1, CTB-31N19.2, MAP2K1P1,
ZNF676, HMGN2P11, KRT8P26, MTCYBP3, CTD-2244C20.1, RP13-638C3.6, GUCA1B, LHX6, RP11-466C23.5, RAD51AP1P1, RP1-149A16.16, RP11-454L9.2, NUTM2HP, TRGV9, CUBNP3, CLEC1A, SLC25A14, RPL23AP46, SNX19P2, RP11-798K23.5, RPL5P17, DOCK9, MTND4LP1, SERINC4, DUX4L27,
RP11-325L12.3, RP11-79L9.2, UBE2V1P1, FDPSP7, PSMD8P1, GAPDHP39, FBXO27, HNRNPA1P38, RP11-332L8.1, THEMIS3P, ACTG1P14, OR8B2, GPER1, GCSAM, RP11-812I20.2, CFAP20DC, RIMKLBP2, SMC1B, TENT5B, RBP5, RGPD3, PFN1P4, CLEC18A, TRGV4, OR10AE1P,
OR6K1P, RP11-368M16.3, CNTN6, NUTM2G, MKS1, CTD-2021A8.2, RP11-472I20.5, SPMAP2, DPY19L2P1, ZFP82, ZNF763, LRIT3, ZNF611, HYDIN2, HNRNPA1P41, ASCL4, RP5-867C24.1, RP11-426L16.10, ZNF14, ITGA2B, ENO4, MTUS2, CCDC74A, RP11-289K10.1, TPM3P6,
EIF4BP2, TMEM92, ASTE1, RP11-329A14.1, RP11-335G20.7, SMG1P6, SLC66A1LP, TRIM15, NAGS, CETP, ZNF641, SIM1, GLYATL2, CTD-2063L20.1, MTHFD2P7, BOLL, WRAP73, FDXACB1, RP1-102E24.9, MRPL37P1, HOXB3, CTD-2021A8.3, GABRB1, ITGB6, DDX50P2,
OCLN, ZNF34, ALMS1P1, RPS21P4, MTX2, RP11-366M4.15, AC097523.1, NBPF3, RPL21P28, CELP, DNASE1L3, CDH17, HLA-DOB, DNAI1, GAGE1, CNN2P4, HMBS, NALCN, RPL23AP77, JADE1, RP11-678D18.1, PTPRVP, SUOX, RP1-152L7.5, ACTG1P24,
RP11-214O14.1, ZNF750, DCAF13P3, ZNF252P, CDH12P2, TRIM32, CLEC18C, FOXD4L5, MPP3, CLEC9A, TRGV3, ZSCAN10, ENPP1, FOXRED2, FAAHP1, ZFP1, RP11-1023L17.2, SPDYE8, RP11-458D21.5, AC005752.10, AC004158.1, ZNF790, ASAH2, CCDC74B, CYYR1,
LGI4, CEL, RP11-269M20.1, SART3, MGAM2, SAAL1, H3P16, FRMPD2, ARMC7, GPHRB, RMP64, PRMT6, FAM86C2P, LRIG2, ZNF555, TAF7L, JAG2, CTC-359D24.3, PAQR8, RP11-995C19.2, FRG2FP, HDAC3, RPL23AP43, CRIP3, KRIT1,
SSX5, ZNF709, ARFGAP2, CTB-133G6.1, TTC21B, FAM216B, RP11-353H3.1, TGDS, MYO7B, CLPS, B3GNT9, TRIM31, RP11-157L3.11, MAGEB10, C10orf105, RP11-3L10.3, DDX50, RPL7P36, FAM197Y7, SLC7A6OS, ARMC8, RP11-729L2.2, SMIM8, ACTG1P16, PIPOX,
RPL23AP55, RPS6KB1, MPPE1, RSU1P2, EEF1B2P6, RP11-7D5.2, ASAH2B, RINL, ADGRG7, USP9YP3, RPSAP5, VPS51, ZNF696, CCNYL2, DHRS13, ASPRV1, ALG10, AC243945.1, RP11-574M7.1, AC068533.7, ZNF133, ZNF700, NUP93, MORF4L1P1, FLT3

Transcription factor: ZSCAN9 (zinc finger and SCAN domain containing 9)
